Gene set: Intracellular Glucose Homeostasis (GO:0001678)
Species: Homo sapiens
Database: Enrichr library GO Biological Process 2026
Set type: genes annotated to a Gene Ontology biological process
Resource: http://www.geneontology.org/

Genes (52):
ADCY8, ARRB1, CARTPT, CYP7A1, ERN1, FOXA3, FOXK1, FOXK2, FOXO1, GAS6, GCG, GCK, GCKR, GNAS, GPER1, HIF1A, HK1, HK2, HK3, HKDC1, IGF1R, KCNB1, LIN28A, LRRC8A, LRRC8D,
MRGPRE, NGFR, NR1D1, NUCKS1, OGT, PAX2, PCK1, PCK2, PIK3R1, PIK3R2, PPARGC1A, PRKAA1, PRKAA2, PRKACA, RACK1, RPTOR, SIRT1, SLC39A14, SOX4, TRA2B, UCP2, UNC13B, USF1, USF2, XBP1,
ZBTB20, ZNF236
